GO term: maintenance of DNA repeat elements
Species: Candida dubliniensis CD36
Database: Gene Ontology annotations
Description: Any process involved in sustaining the fidelity and copy number of DNA repeat elements.
Identifier: GO:0043570
Parent terms: is a DNA metabolic process; is a chromosome organization
Child terms with annotated genes: maintenance of rDNA (2)
Aspect: biological process
Evidence codes: IEA electronic annotation

Genes annotated directly: acts upstream of or within, IEA (4):
MSH3, PMS1, MSH6, MSH2

Further genes annotated to more specific terms (2):
- CD36_84700 (DNA topoisomerase 3)
- SGS1 (ATP-dependent DNA helicase)
